# PMC4530868-pone.0135339.s005.xls-MI-specific miRNA-TF network-Molecule 2 MITF

Organism: Homo sapiens
Source: Enrichr library Rummagene transcription factors
Set type: gene sets mined from supplementary tables of open-access papers
Resource: https://rummagene.com/

Genes (376):
ABCA1, ACHE, ACSL1, ACTG1, ADAMTS1, ADAMTS7, ADD1, ADRA2B, ADRB1, ADRB2, ADRB3, AGER, AGTR1, AHR, AKR1A1, AKT1, ALX1, ANK2, ANTXR1, APEX1, AR, ARID5B, ATAT1, ATF1, ATF2,
ATM, ATP2A2, ATP2B1, BACH1, BACH2, BAX, BCL6, BECN1, BIRC5, BRCA1, BRCA2, BSG, CAD, CALCR, CALD1, CALM1, CALR, CASP3, CASR, CAT, CAV1, CBS, CCL2, CCN2, CCR7,
CCT7, CD151, CD28, CD36, CD40LG, CD44, CDC5L, CDC73, CDCA7L, CDCP1, CDH13, CDKN1A, CDKN1B, CDKN2A, CEACAM1, CEACAM5, CEACAM6, CEACAM7, CEBPA, CEBPB, CELSR2, CIC, COL3A1, COL4A1, COL4A2,
COL5A2, CREB1, CREM, CSRP1, CTCF, CTSB, CUX1, CXCR4, CYBB, CYP1A1, CYP1A2, CYP27B1, DDIT3, DDX39B, DMD, DND1, E2F1, E2F2, E2F3, E2F5, EDN1, EEF1A2, EGLN1, EGR2, EGR3,
ELK1, ELN, ENG, ENO1, EP300, EPAS1, ERG, ESR1, ESR2, ETS1, ETS2, ETV4, F12, F2, FADS2, FASLG, FBN2, FGA, FGB, FGF1, FGF2, FGG, FLI1, FLNB, FLT1,
FN1, FOS, FOXC1, FOXD1, FOXD3, FOXJ2, FOXM1, FOXO1, FOXO3, FST, FSTL1, FUBP1, GABPA, GATA3, GCLC, GCLM, GFPT2, GJA1, GSK3B, GSTP1, HIF1A, HLF, HLTF, HMGA1, HMGB1,
HMOX1, HNF4A, HNRNPUL1, HOXA10, HOXA9, HSF2, HSPD1, HTR1D, ICAM1, ID2, IFNG, IFNGR1, IGF1, IL10, IL1A, IL1B, IL6, IL6R, IL6ST, ILF3, INSR, IRF1, IRF2, IRS1, ITGA2,
ITGA3, ITGAV, ITGB1, ITGB2, ITGB3, JPH3, JUN, JUNB, JUND, KCNJ2, KCNMA1, KCNQ1, KLF12, KLF4, LAMA3, LAMA4, LCP1, LDLR, LIF, LIPC, LMO2, LPL, LRP1, LRP8, LRRFIP1,
LTA4H, LTB, MAFG, MAP2K6, MAPK1, MAT2B, MB, MEF2A, MEF2D, MEIS1, MITF, MMAB, MMP1, MMP12, MMP2, MMP3, MMP9, MRAS, MTAP, MTF1, MTHFR, MYB, MYBL2, NAMPT, NEUROD1,
NFAT5, NFATC1, NFATC3, NFE2L1, NFIA, NFKB1, NFKBIA, NFYB, NFYC, NKX3-1, NOS1, NOS3, NR3C1, NR3C2, NR4A1, NR5A1, NRG1, NSD2, OGA, OGT, OLR1, PALLD, PAPPA, PAX6, PBX1,
PCSK2, PDE3A, PDE5A, PDHX, PLA2G15, PLA2G4A, PLAT, PLAU, PLAUR, PLCB3, PODXL, POU2F1, POU3F2, PPARA, PPARD, PPARG, PPARGC1A, PRKCE, PSG1, PSG3, PSG4, PSG6, PSG7, PSG8, PSG9,
PTGER4, PTGS2, PTK2, PTX3, RAN, RARB, RARG, RBPJ, RELA, RFX1, RORA, RPS6KB1, RPSA, RPSA2, RREB1, RUNX1T1, S100A9, SAFB, SCARB1, SELE, SEMA3F, SERPINE1, SFRP2, SH2B3, SIRT1,
SLC3A2, SLC6A4, SLC7A9, SMAD1, SMAD2, SMAD3, SMAD4, SMAD7, SOCS1, SOD2, SOD3, SORT1, SOS1, SOX9, SP1, SP3, SP4, SPARC, SPATA2, SPI1, SPP1, SPTBN1, SREBF1, SREBF2, SRF,
STAG1, STAT1, STAT3, STIM1, SULT2A1, TBP, TBXA2R, TCF3, TEAD1, TERF1, TFAM, TFAP2C, TFAP4, TGFB1, TGFB2, TGFBR1, TGFBR2, TGIF1, THBD, THBS1, TIMP1, TIMP3, TLR2, TLR4, TNC,
TNF, TNFAIP1, TNFRSF1B, TNFSF11, TP53, TP63, TRIB1, TRIB3, TUBB4B, TXNRD1, UBD, USF1, VCAM1, VEGFA, VEZF1, VIM, WDTC1, YAP1, YWHAZ, YY1, ZBTB2, ZBTB5, ZBTB6, ZBTB7A, ZEB1,
ZNF148

Study: PMC4530868
